Organism: Drosophila melanogaster
Source: Gene Ontology annotations
Aspect: biological process
Evidence codes: IMP mutant phenotype

Genes annotated directly (1):
- Ntl (Neurotransmitter transporter-like): involved in, IMP PMID:21298005

GO term: positive regulation of protein polyglycylation
Any process that activates or increases the frequency, rate or extent of protein polyglycylation.
Identifier: GO:1903346
Synonyms: up regulation of protein polyglycylation; up-regulation of protein polyglycylation; upregulation of protein polyglycylation
Parent terms: is a positive regulation of protein modification process; is a regulation of protein polyglycylation
Regulates: positively regulates protein polyglycylation
